# intermittent maple syrup urine disease

Organism: Homo sapiens
Source: GenCC gene-disease validity submissions

Genes (3):
- BCKDHA (branched chain keto acid dehydrogenase E1 subunit alpha): supportive (autosomal recessive, Orphanet) PMID:20301495
- BCKDHB (branched chain keto acid dehydrogenase E1 subunit beta): supportive (autosomal recessive, Orphanet) PMID:20301495
- DBT (dihydrolipoamide branched chain transacylase E2): supportive (autosomal recessive, Orphanet) PMID:20301495

Identifier: MONDO:0017053
